# Leukemia_Kiiveri08_100genes_TEL-AML1Tree

Organism: Homo sapiens
Source: GeneSigDB
Tissue: Leukemia
Study organism: Human
Platform: affy_U133A
Source paper: PMID 18410693, TableS81

Table S8 Top 100 chi-square probe sets selected for TEL-AML1 in decision tree format

Genes (62):
- ABCG2 (ATP binding cassette subfamily G member 2 (JR blood group))
- ABHD3 (abhydrolase domain containing 3, phospholipase)
- ANO1 (anoctamin 1)
- ARHGAP29 (Rho GTPase activating protein 29)
- ARHGEF12 (Rho guanine nucleotide exchange factor 12)
- ARHGEF4 (Rho guanine nucleotide exchange factor 4)
- B4GALT6 (beta-1,4-galactosyltransferase 6)
- BIRC7 (baculoviral IAP repeat containing 7)
- C1QBP (complement C1q binding protein)
- CALN1 (calneuron 1)
- CBFA2T3 (CBFA2/RUNX1 partner transcriptional co-repressor 3)
- CD44 (CD44 molecule (IN blood group))
- CLIC5 (CLIC family member 5)
- CPNE2 (copine 2)
- DRAM1 (DNA damage regulated autophagy modulator 1)
- DSC2 (desmocollin 2)
- DSC3 (desmocollin 3)
- DSG2 (desmoglein 2)
- ENPP4 (ectonucleotide pyrophosphatase/phosphodiesterase 4)
- EPN2 (epsin 2)
- EPOR (erythropoietin receptor)
- FBN2 (fibrillin 2)
- FKBP1A (FKBP prolyl isomerase 1A)
- FUCA1 (alpha-L-fucosidase 1)
- FYB1 (FYN binding protein 1)
- GNPDA1 (glucosamine-6-phosphate deaminase 1)
- HAP1 (huntingtin associated protein 1)
- HMG20A (high mobility group 20A)
- IDI1 (isopentenyl-diphosphate delta isomerase 1)
- IQGAP2 (IQ motif containing GTPase activating protein 2)
- KASH5 (KASH domain containing 5)
- KCNN1 (potassium calcium-activated channel subfamily N member 1)
- MAPK13 (mitogen-activated protein kinase 13)
- MDK (midkine)
- MIB1 (MIB E3 ubiquitin protein ligase 1)
- MYOCD (myocardin)
- NOVA1 (NOVA alternative splicing regulator 1)
- NRN1 (neuritin 1)
- PCLO (piccolo presynaptic cytomatrix protein)
- PDLIM7 (PDZ and LIM domain 7)
- PIK3C3 (phosphatidylinositol 3-kinase catalytic subunit type 3)
- PIM1 (Pim-1 proto-oncogene, serine/threonine kinase)
- PRKCB (protein kinase C beta)
- PTPRK (protein tyrosine phosphatase receptor type K)
- RAG1 (recombination activating 1)
- SFXN1 (sideroflexin 1)
- SH3GLB2 (SH3 domain containing GRB2 like, endophilin B2)
- SLC12A2 (solute carrier family 12 member 2)
- SNRNP27 (small nuclear ribonucleoprotein U4/U6.U5 subunit 27)
- STMN1 (stathmin 1)
- TCFL5 (transcription factor like 5)
- TERF2 (telomeric repeat binding factor 2)
- TMED6 (transmembrane p24 trafficking protein 6)
- TNS1 (tensin 1)
- TRIM24 (tripartite motif containing 24)
- TRNP1 (TMF1 regulated nuclear protein 1)
- TUSC3 (tumor suppressor candidate 3)
- TXNRD1 (thioredoxin reductase 1)
- VGLL4 (vestigial like family member 4)
- WBP1L (WW domain binding protein 1 like)
- ZBTB34 (zinc finger and BTB domain containing 34)
- ZNF423 (zinc finger protein 423)
